Organism: Danio rerio
Source: ZFIN single-gene phenotypes, by affected structure or process
Aspect: biological process

Genes whose perturbation gives this phenotype (4):
- ctnna1 (catenin alpha 1): (decreased process quality) WT + MO1-ctnna1 ZDB-PUB-120106-13
- mrps18b (mitochondrial ribosomal protein S18B): (arrested) WT + MO1-mrps18b ZDB-PUB-200624-6
- pparg (peroxisome proliferator-activated receptor gamma): (delayed) WT + MO3-pparg ZDB-PUB-191120-7
- trappc11 (trafficking protein particle complex subunit 11): (delayed) AB + MO1-trappc11 ZDB-PUB-230226-32

Further genes annotated to more specific terms (267):
caspa, smad5, nes, cdh2, chrna1, selenoh, setb, f2, smchd1, edn1, alx1, dcaf7, cdx4, snapc4, smg6, slc7a6os, map1b, nedd1, myh10, wnt5b, slc30a1a, upf2, gli2a, draxina, cdc25b,
ip6k2a, sec24d, jag1b, niv, ctcf, elavl1a, gas7a, dharma, lyset, gle1, ptk7a, bcl9, dsc2l, hsbp1b, pou5f3, crispld2, tbx1, polr1a, mkxa, kwa, slc2a2, psen1, churc1, lamc1, irag2,
grhl2b, eepd1, nkx2.2a, fzd8a, noto, foxc1a, igf2a, swap70b, cdc42se1, dsg2.1, lrrc8aa, pkd1a, pigp, bptf, dlx5a, ccdc28b, dhrs9, tbx16, col15a1b, cyp26b1, tab2, smo, yap1, crip2, neo1a,
rbms3, tp53, igf2b, apc, rnf111, msx1a, fgf8a, dzip1, foxd5, scrib, fgf16, plcb3, ccdc88c, nphp3, dynlt2b, nebel, supt6h, ppp1r12a, tfap2a, jag1a, zgc:92360, loxa, tbx6, gon, rtf1,
plod3, disp1, gon4lb, psen2, auts2a, vangl2, fryl, pnpo, rest, wdr43, pknox1.2, chd7, ctnnd1, ack, dhx16, pls3, bmp5, sox32, snw1, kcnk5b, snord118a, wnt11, upf1, hmgcs1, her1,
grk5, zic2a, boc, masp1, nin, cpsf4, mab21l2, lrp4, gbx1, disc1, zeb2b, mapk14a, msx3, wls, nectin1a, loxl3b, pcdh18a, hes6, myh9b, bmp3, cap1, thap11, rgs3a, foxh1, kdm6a,
scube2, gli1, pals1a, ybx1, nkx3-2, colec11, slbp2, itga5, popdc1, jupa, zic2b, tmem165, mid1ip1l, bcl11ba, pdcd11, phf8, gli2b, dnmt1, wnt16, pabpc1a, polr1c, sad, rpl13, nolc1, foxe1,
bop, mych, nek1, ddb1, foxd3, chaf1b, ccdc85b, fzd6, dnm2a, sox17, dlc, lamb1a, wnt9a, wnt3a, ripply1, rpl11, cul2, htt, gmnn, tbx2a, pard6gb, barx1, eftud2, kat6a, sox11a,
stxbp1a, chsy1, psenen, frzb, dvl2, dld, zeb2a, ntn1a, pdgfra, stk36, gdg, tdgf1, foxo3b, dkk3a, foxg1a, ccdc80, smg5, kmt2d, letm1, tp73, gata3, slc48a1b, def6a, rnf2, cbn,
tcf7l1a, lrp5, agrn, fzd2, foxi1, cnbpa, nansa, sec13, mib1, prdm1a, fgf22, abraa, grhl3, wnt4, ipmkb, pax2a, mir27a, numb, sdc4, camk2n2a, dvl3a, pcgf1, lin7c, her7, fbxo5,
notch1a, kank3, msx1b, rapgef1a, dlx4b, atp1a1a.1, aph1b, vgll2a, cdh1, trap1, c1ql4l, sox9a, dicer1, atoh8, tinagl1, dub, gnptab

Phenotype: embryo development ending in birth or egg hatching
The process whose specific outcome is the progression of an embryo over time, from zygote formation until the end of the embryonic life stage. The end of the embryonic life stage is organism-specific and may be somewhat arbitrary; for mammals it is usually considered to be birth, for insects the hatching of the first instar larva from the eggshell.
Identifier: GO:0009792
Parent terms: is a embryo development; is a animal gross anatomical part developmental process
Child terms with annotated genes: chordate embryonic development (267)
